Compounds and their targets, Probes & Drugs
Organism: Homo sapiens

PD138436: PTGS1 (covalent); PTGS2 (covalent)
PD138000: PTGS1 (covalent; biochemical pActivity 4.16); PTGS2 (covalent; biochemical pActivity 5.0)
PD138006: PTGS1 (covalent; biochemical pActivity 4.3); PTGS2 (covalent; biochemical pActivity 4.3)
PD138005: PTGS1 (covalent; biochemical pActivity 4.4); PTGS2 (covalent; biochemical pActivity 4.6)
PD137994: PTGS1 (covalent; biochemical pActivity 4.47); PTGS2 (covalent; biochemical pActivity 5.02)
PD138001: PTGS1 (covalent; biochemical pActivity 4.6); PTGS2 (covalent; biochemical pActivity 4.92)
PD138431: PTGS1 (covalent; biochemical pActivity 4.66); PTGS2 (covalent; biochemical pActivity 4.96)
PD138008: PTGS1 (covalent; biochemical pActivity 4.66); PTGS2 (covalent; biochemical pActivity 5.15)
PD137989: PTGS1 (covalent; biochemical pActivity 4.7); PTGS2 (covalent; biochemical pActivity 4.59)
PD138003: PTGS1 (covalent; biochemical pActivity 4.75); PTGS2 (covalent; biochemical pActivity 5.19)
PD138432: PTGS1 (covalent; biochemical pActivity 4.85); PTGS2 (covalent; biochemical pActivity 5.52)
PD138004: PTGS1 (covalent; biochemical pActivity 4.92); PTGS2 (covalent; biochemical pActivity 4.92)
PD137999: PTGS1 (covalent; biochemical pActivity 5.1); PTGS2 (covalent; biochemical pActivity 5.46)
PD138002: PTGS1 (covalent; biochemical pActivity 5.22); PTGS2 (covalent; biochemical pActivity 5.7)
Acetic Acid Salicyloyl-Amino-Ester: PTGS1 (inhibitor)
P-(2'-Iodo-5'-Thenoyl)Hydrotropic Acid: PTGS1 (inhibitor)
(3-Chloro-4-Propoxy-Phenyl)-Acetic Acid: PTGS1 (inhibitor)
(+)-2-(4-biphenyl)propionic acid: PTGS1 (inhibitor)
O-acetyl-L-serine: PTGS1 (inhibitor)
DROXICAM: PTGS1 (inhibitor); PTGS2 (inhibitor)
Choline magnesium trisalicylate: PTGS1 (inhibitor); PTGS2 (inhibitor)
Nitroaspirin: PTGS1 (inhibitor); PTGS2 (inhibitor)
TROLAMINE SALICYLATE: PTGS1 (inhibitor); PTGS2 (inhibitor)
BN-82451: PTGS1 (inhibitor); PTGS2 (inhibitor)
Cetyltrimethylammonium naproxenate: PTGS1 (inhibitor); PTGS2 (inhibitor)
NAPROXCINOD: PTGS1 (inhibitor, modulator); PTGS2 (inhibitor, modulator)
GW-406381: PTGS1 (inhibitor; biochemical pActivity 4.07); PTGS2 (inhibitor; biochemical pActivity 8.52; cellular pActivity 8.52; drug target)
MAVACOXIB: PTGS1 (inhibitor; biochemical pActivity 4.59; drug target); PTGS2 (biochemical pActivity 7.39)
peptide 30 [PMID: 27019010]: PTGS1 (inhibitor; biochemical pActivity 5.22); PTGS2 (inhibitor; biochemical pActivity 7.22)
(R)-ARN2508: PTGS1 (inhibitor; biochemical pActivity 5.4); FAAH (inhibitor; biochemical pActivity 8.0); PTGS2 (inhibitor; biochemical pActivity 4.64)
OXAMETACIN: PTGS1 (inhibitor; biochemical pActivity 5.55); ALOX5 (cellular pActivity 5.12); PTGS2 (cellular pActivity 5.96)
IODOINDOMETHACIN: PTGS1 (inhibitor; biochemical pActivity 6.11)
TEBUFELONE: PTGS1 (inhibitor; biochemical pActivity 6.6); ALOX5 (inhibitor; biochemical pActivity 5.52; cellular pActivity 5.52); PTGS2 (inhibitor; biochemical pActivity 7.0)
AMFENAC: PTGS1 (inhibitor; biochemical pActivity 6.7); PTGS2 (inhibitor; biochemical pActivity 6.7)
IMRECOXIB: PTGS1 (inhibitor; biochemical pActivity 6.94); PTGS2 (inhibitor; biochemical pActivity 7.75)
ALCLOFENAC: PTGS1 (inhibitor; drug target); PTGS2 (antagonist)
NEPAFENAC: PTGS1 (inhibitor; drug target); PTGS2 (inhibitor; drug target)
NAPROXEN ETEMESIL: PTGS1 (inhibitor; drug target); PTGS2 (inhibitor; drug target)
ELTENAC: PTGS1 (modulator); PTGS2 (modulator)
FLORIFENINE: PTGS1 (modulator); PTGS2 (modulator)
